microRNA set: positive regulation of luteinizing hormone secretion (GO:0033686)
Species: Rattus norvegicus
Database: miEAA, GO Annotations indirect mature

microRNAs (2):
rno-miR-146a-5p, rno-miR-29a-3p
